Organism: Mus musculus
Source: Rat Genome Database disease ontology annotations
Evidence codes: IDA direct assay; ISO sequence orthology

Genes annotated directly (2):
- Csf1r (colony stimulating factor 1 receptor): ISO PMID:33841088
- Spp1 (secreted phosphoprotein 1): IDA PMID:15949549

Further genes annotated to more specific terms (1):
- Tlr9 (toll-like receptor 9)

Disease: Foreign-Body Reaction
Chronic inflammation and granuloma formation around irritating foreign bodies.
Identifier: DOID:9002438
Parent terms: is a Foreign Bodies; is a Inflammation
Child terms with annotated genes: Granuloma, Foreign-Body (1)
